cardiolipin synthase (CMP-forming) activity
Caenorhabditis elegans, Gene Ontology annotations

Catalysis of the reaction: a CDP-1,2-diacyl-sn-glycerol + a 1,2-diacyl-sn-glycero-3-phospho-(1'-sn-glycerol) = a cardiolipin + CMP + H+.

Identifier: GO:0043337
Synonyms: CDP-diacylglycerol-phosphatidylglycerol phosphatidyltransferase activity
Parent terms: is a phosphatidyltransferase activity
Aspect: molecular function
Evidence codes: IBA biological aspect of ancestor; IEA electronic annotation; IMP mutant phenotype; ISS sequence or structural similarity

Genes annotated directly (1):
- crls-1 (Cardiolipin synthase (CMP-forming)): enables, IMP PMID:22174409; IEA; ISS; IBA
